# MP_ABSENT_METANEPHROS

Organism: Mus musculus
Source: MSigDB 2026.2.Mm, Mammalian Phenotype Ontology

absence of the primordium of the permanent kidney, which develops later than and caudal to the mesonephros, from the mesonephric duct and nephrogenic cord

Members (8):
- Wt1 (WT1 transcription factor)
- Lamc1 (laminin, gamma 1)
- Grem1 (gremlin 1, DAN family BMP antagonist)
- Fgfrl1 (fibroblast growth factor receptor-like 1)
- Pax2 (paired box 2)
- Six1 (sine oculis-related homeobox 1)
- Osr1 (odd-skipped related transcription factor 1)
- Lhx1 (LIM homeobox protein 1)

Exact source: MP:0011366
